Lysophosphatidic Acid LPA5 Signalling
Mus musculus, SMPDB, Enrichment Map gene sets

Identifier: SMP0063757
Note: members projected from human orthologs

Genes (9):
- Gnb1 (guanine nucleotide binding protein (G protein), beta 1)
- Srf (serum response factor)
- Lpar5 (lysophosphatidic acid receptor 5)
- Akt1 (Akt serine/threonine kinase 1)
- Itpr1 (inositol 1,4,5-trisphosphate receptor 1)
- Adcy1 (adenylate cyclase 1)
- Plcb1 (phospholipase C, beta 1)
- Rock1 (Rho-associated coiled-coil containing protein kinase 1)
- Gng2 (guanine nucleotide binding protein (G protein), gamma 2)
